Organism: Homo sapiens
Source: miEAA, NPInter mature

microRNAs (42):
hsa-miR-1207-3p, hsa-miR-124-3p, hsa-miR-1252-5p, hsa-miR-1267, hsa-miR-1285-3p, hsa-miR-149-3p, hsa-miR-15a-3p, hsa-miR-15b-3p, hsa-miR-16-1-3p, hsa-miR-193b-3p, hsa-miR-195-3p, hsa-miR-1972, hsa-miR-1976, hsa-miR-203a-3p, hsa-miR-25-3p, hsa-miR-27b-3p, hsa-miR-30a-3p, hsa-miR-30d-3p, hsa-miR-30e-3p, hsa-miR-3116, hsa-miR-3126-3p, hsa-miR-3134, hsa-miR-3175, hsa-miR-3179, hsa-miR-323a-3p,
hsa-miR-339-5p, hsa-miR-365a-3p, hsa-miR-377-3p, hsa-miR-421, hsa-miR-424-3p, hsa-miR-4254, hsa-miR-495-3p, hsa-miR-497-3p, hsa-miR-506-3p, hsa-miR-541-3p, hsa-miR-578, hsa-miR-592, hsa-miR-593-3p, hsa-miR-612, hsa-miR-615-3p, hsa-miR-6838-5p, hsa-miR-765

microRNA set: RAPGEF1
